ZBED1 (zinc finger BED-type containing 1)
Homo sapiens, ChEA3 tissue library, upper GI

Content: genes co-expressed with the factor in samples of this tissue

Co-expressed genes (300):
MAZ, ZBTB45P2, HCG4P7, E2F4, ZNF410, KCNJ4, ACTG1P3, ULBP2, AL589743.1, RIOX1, PHB1P9, RP11-435F17.3, CSAG3, POLDIP2, AC093616.4, FDPS, PCBP2, IFNWP19, NDUFV2P1, FKBP4, TUBA1C, GLUD1P6, ACTG1P10, KRT8P46, RAB1B,
AC093724.2, GAPDHS, MYLK2, AC068279.3, SPDYE2, CYP27B1, RP11-496I2.5, RP11-27I1.4, GTF2IP14, RP11-274B21.2, RP11-456N14.6, KIAA0040, CPSF1P1, MAFA, CKS1BP3, ANKRD18EP, MTHFD1P1, FAM91A3P, COCH, IL9RP3, PDPR, ZBTB32, PDPK2P, NBEAP3, CDH1,
RP11-752G15.4, DUXAP9, LA16C-60H5.7, CYP4F23P, SPDYE2B, ZBTB45P1, FBXL19, PRDX1P1, KRT18P7, OPLAH, CICP16, BEND3P3, CDRT15P1, TP53TG3D, C1QTNF3-AMACR, CTB-75G16.1, CTC-471F3.5, LRRC37A6P, OS9, RP11-697N18.3, IGHE, HCAR3, NLRP3P1, DUXAP8, RP4-669L17.8,
TBC1D3B, TUBA3D, BCR, SELENON, CSAG1, HNRNPA1P7, TMEM61, FAM91A1, LRRC37A15P, ANOS2P, RP11-77K12.5, ULK4P2, ZBTB45, TRIM17, YAP1, RP11-50E11.2, SKOR1, CD101, SPTLC1P1, RP11-495P10.10, RP11-346M5.1, RP11-723O4.3, LY6K, RNF2P1, FDPSP7,
CYP19A1, SH3BP1, HCAR2, GALNT2, SUV39H1, SLX1B, BMS1P3, LDHAL6B, SAA1, OR2C3, ALG1L9P, HPD, PPP1R9B, RP11-262H14.11, VXN, AC243587.1, HMGN2P5, RP11-73B2.6, XXBAC-BPG181B23.6, AC010547.9, MAL2, CTD-2331H12.5, SLC50A1, CDRT15, RHOBTB2,
ASS1P1, RP11-55J15.2, RP11-343C2.9, AC098826.5, AC027682.1, BAHD1, PTCHD3P1, SPDYE18, RP3-465N24.5, RP11-508N22.9, CYP4F2, AC012501.3, GS1-259H13.13, PCED1B, NBPF7P, RP11-404P21.9, RPL23AP1, VWFP1, CATSPERZ, RAET1G, RP11-274B21.13, ADAM21, RP11-10K17.3, KRT18P60, CTD-2575K13.6,
UBE2L4, SMPDL3B, PRSS51, RBBP4P2, SLCO4A1, RBAK-RBAKDN, CTC-250P20.2, EIF4BP2, RP11-192N10.2, TSSK1B, SAA2-SAA4, KRTAP5-2, TPBGL, SAA4, NUP210P3, BMS1P7, XXBAC-BPG32J3.20, KRT8P47, KRT18P34, RP11-392E22.5, PDXDC1, ZNF705EP, UGT1A6, SIGLEC6, OR5BA1P,
RP5-1065J22.4, MED28P7, AC090958.5, TSSK2, MYADML2, CTD-2547E10.6, CLDN34, RP11-690I21.3, TUBA3E, IQANK1, AGAP13P, PCBP2P1, AP002884.2, IFITM4P, KCNK4, AL450992.6, LGALS9B, AQP2, UHRF2P1, FAM25BP, RP11-69H7.2, CTD-2313N18.7, GCSHP3, CH17-478G19.2, RP11-403P17.5,
AC092835.2, RP11-885B4.2, PDZK1P1, CYP4F25P, DDIT4L, CSPG4P11, UBE2L2, GPR79P, AC010642.2, RP11-84A14.6, RP11-403I13.9, IGKJ2, ACOT6, RP11-141C7.5, RAB40AL, SYNM, IGKJ1, RP11-100G15.12, RP11-369J21.13, RP11-848G14.2, WHR1B, AC096579.13, RP11-64D22.5, SIGLEC22P, PPP1R2P1,
TTC36, ST6GALNAC6, MT1DP, CTD-2285G11.1, RP11-236F9.2, RP3-511B24.5, OR5BK1P, TRGV2, AP005242.1, AC018804.6, AC007272.3, AC130709.1, ANKRD20A17P, TMEM139, RP11-403F21.4, IGKJ4, RP11-23J9.6, RP11-65N13.6, TRBV27, CACNA1S, LDC1P, C5orf67, PGBD4P3, RP11-618P13.1, ANTXRL,
LAP3, CYP4A26P, RP11-1036E20.7, CSPG4P13, OR6E1P, RP11-15B24.3, RP11-23J9.7, SNX18P26, RP11-303G3.6, MYBPC1, HSFY2, RP11-1221G12.2, AC131097.4, IRF6, TTN, RP5-1173I20.1, GRIFIN, RP11-58C22.1, MRPL35P3, HHATL, RP11-702H23.2, HCG22, AC003958.1, KRT41P, DPPA2P4,
FAM90A12, ST3GAL1P1, OR8T1P, CALML3, ARHGEF25, DEFB109B, ENPP7P4, NBPF5P, ANTXRLP1, TMSB4XP6, ORM1, RP11-119D9.4, PARP4P3, REG3G, HSD3BP5, LBP, LILRA3, MRPS6P2, AC007389.1, OR1H1P, RBMY2BP, AC004381.8, SFTA3, OR7E28P, BP-2171C21.2
